NKIRAS1
Homo sapiens, Harmonizome dataset Pathway Commons Protein-Protein Interactions

NFKB inhibitor interacting Ras-like 1.  (NCBI Entrez Gene Database, 28512)

Link: http://www.ncbi.nlm.nih.gov/gene/28512
Set type: interacting protein
Association: protein-protein associations from low-throughput or high-throughput protein-protein interaction data
Measurement: association by data aggregation

Genes (10):
ACVR1, APP, BMPR1B, HNF4A, NFKBIA, NFKBIB, SMURF2, TGFBR1, UBC, XRCC2
